# C3A

Organism: Homo sapiens
Source: Harmonizome dataset CCLE Cell Line Gene Expression Profiles
Set type: cell line
Association: gene-cell line associations by differential expression of gene across cell lines
Measurement: gene expression by microarray

High expression (647):
DIO1, ANGPTL8, CCL16, C4BPA, AOC3, C20orf204, LIM2, MYOM3, MASP2, MST1, MYORG, TECTB, MATN3, MAT1A, APOF, PROC, DQX1, MBL2, CRYAA, SCN1A, ABCG5, CPB2, FN3K, PTCHD4, MOGAT2,
SERPINA4, NEU4, TF, VWCE, SERPINA1, LCN15, AHSG, ITIH2, HYAL1, ASGR2, CYP27A1, SLC17A2, SLC22A7, BEST4, SLC25A47, CHST13, SERPINA7, AGMAT, TKFC, SSUH2, TMEM150A, ASGR1, TYMSOS, RABEPK, SNORC,
ORM2, APOH, GLUD1, LEAP2, PHAF1, APOC3, F11, APOB, ALB, SULT1A2, SULT2A1, HPR, APOA5, CYP3A7, SLC5A9, SERPINA10, IGDCC3, ELP1, HEPACAM, F2, ABCG8, SLC13A5, UGT2A3, ITIH3, PLA2G12B,
ITIH1, SERPINC1, ISM2, ALDH4A1, LYPLA2, PFKFB1, KHK, KIAA2013, HNMT, A1CF, HPD, HTR6, APOA4, IL22RA1, APOM, SNX5, SEMA4G, FKBP6, AIFM2, ETFB, PDPK1, ACSS3, COASY, GLOD5, ALDH18A1,
DUSP9, TFB1M, RHBG, SULT1A1, SLC25A33, FBXO31, PIPOX, EPO, PEG3-AS1, ESPN, ADH6, APOA1, BPIFB2, AKR1D1, HLF, CPN2, FMO5, SERPINF2, HP, ADH4, SARDH, HNF4A, LOC100507194, SERPINA5, CYP3A43,
SLC13A3, IGSF1, A2M, ANO7, SLC22A31, ZNF556, VPS54, TTLL4, MIXL1, ACAA1, TCEA3, FAM8A1, GPD1, GPC3, BANP, NMNAT1, C2, AFP, DNAH17, UPK3A, BHMT, SERPINA6, CYP2W1, EFCAB12, ACTA1,
TRIM50, FTCD, ORM1, AGT, PAH, F10, AMN, AMT, HEXIM2, ALDH8A1, PHYHIPL, LCAT, PGC, PUS10, LZIC, SLC35D2, LOC100506405, CRLF1, PECR, SERPINF1, LOC285889, CFI, NR0B2, LOC100506860, AGFG2,
RBBP9, CTNNBIP1, APOA2, RGN, TMEM37, F13B, HPN, CIDEC, SERPIND1, CA5A, LOC100505727, TBX10, RBP4, SLC38A3, PRPSAP1, SLC28A1, FBXO2, MRAP, GK, PRODH2, SOAT2, CLDN19, CYP8B1, MBNL3, SLC2A9,
GLTPD2, SLC51A, ERICH4, TTR, TMEM51-AS1, HAMP, PON1, FITM1, ART4, FABP1, SLC39A5, LOC200772, CHDH, ANG, ABCC6, ACADSB, PCYT2, SLCO2B1, TUBB1, GPAM, IL17RB, SHPK, MTTP, FAM169A, SLC26A1,
ABAT, TGFBR3, SLC11A2, COL27A1, MLLT10, PCYOX1, LRRC20, IGFBP1, ZRANB3, DNMT3L, SLC6A4, SLC30A10, C5, CROCCP2, AKR7A2, LSMEM2, ENTPD5, NCOA4, MPHOSPH10, KIZ, RPS6KA3, PLLP, ARHGEF10L, SP5, FETUB,
AAA1, LINC00574, LOC100128176, KCNQ1OT1, FUT6, RNASE4, SLC47A1, DPP4, F5, SLC7A9, RBP5, PEBP1, TMED5, TM4SF5, CSNK1G2-AS1, TAB3, CPN1, KIR2DL1, SEC14L3, FITM2, PIGZ, MST1L, GCKR, GNMT, VTN,
SPHK1, CRLS1, SLC29A3, SLC13A1, C8A, FDXR, FOXH1, RAB17, C3, TAT, EHBP1, HGFAC, LINC00479, TMEM45B, B3GNT1, PANK1, UGGT1, GIP, TRIM10, NAT8, FKBP1B, SELENOP, TAS1R1, SRARP, GSAP,
RTKN, CDHR2, CYP19A1, CHPT1, KLB, DNAJB13, RHOBTB1, TRIM15, LALBA, C4BPB, CP, C1orf115, ASPSCR1, FGFR4, SHBG, RAPSN, VSIG10L, SLC6A14, EML4, SLC17A9, FGA, SERPINA3, AGXT, NPC1L1, AQP11,
HS3ST3B1, ATG4B, PEG3, CLUHP3, RAB42, GOT1, CNNM2, HGD, PIGU, SLC67A2, PCBD1, DMTN, TNRC18, EPOP, LINC00862, LINC02961, FBXL15, MGST2, MCEE, CCDC27, SMCO1, C2orf72, CREB3L3, VIL1, PNPLA3,
SYN3, HMGCL, LINC01549, INHBC, GLYCTK, NAALADL1, ERLIN1, AMBP, C8G, INHA, BORCS7, G6PC1, AK3, MAMDC4, F7, EXOC3L4, HAAO, ADGRG3, NOTUM, TREX2, PAQR8, WFIKKN1, GSTT1, SLC39A14, NR5A1,
PEX10, TCTN3, PDE6C, PHETA1, RGR, OBSL1, LIPC, FGF4, PROZ, ZCCHC2, TTC38, METTL8, DGAT2, PANK2, UBIAD1, SLC2A2, NKD1, FGG, DRC7, APOE, CST3, CRIP3, EMX1, SPRING1, SLC6A11,
CFDP1, DHRS2, WDR59, NICN1, TMED6, GOLT1A, ECI2, ALDH6A1, UNC50, TFPI, GIPC2, ZFAND2B, LINC00588, ZNF503-AS2, SLC51B, KIF17, LGALS2, FYB2, PKLR, TCP10L, LOC285819, ELOVL2, MIOX, DDOST, ABCC2,
TMEM86B, MLXIPL, UBD, GPT2, SYS1, WRAP73, ANGPTL1, FZD5, NPM2, COMP, CALHM4, DLK1, COX11, LCOR, UNC5CL, SEMA3G, MIMS2, ZIM2, PLEKHB1, AUH, LZTS2, AFMID, VSNL1, SPHAR, TAAR8,
LINC00486, ZNF385C, GGCX, NR1H4, DCBLD1, TECRL, ARHGAP18, GLDC, CLDN6, RFNG, PRKCZ, THPO, CCDC146, REEP6, IL17B, CX3CL1, ENPP3, PTGDR2, HYAL2, DKK4, FGL1, GALM, ODAM, GJB1, PSKH1,
PHF10, KRT23, MYO7A, NEU1, DAO, IST1, NXPE1, TUBA4B, SIGLEC1, RAB11FIP3, PRAP1, PLIN2, ADAM20, LINC00526, MERTK, SMARCA1, HNF1A, KLC4, CATSPERG, C17orf100, LGR5, KCNH4, TTTY5, SLC38A11, HORMAD2,
REG3A, RMND1, CLCN5, PEX14, EMC1, ZFAND2A, MALRD1, PRCD, UBAP1L, LYVE1, FAM3B, TUBG1, CEACAM1, NEDD9, GLRX5, OR10H1, MMD2, ABCC11, NINJ1, SLC22A9, MTSS2, UTF1, RASSF4, ADAMTSL2, TMEM198,
SMIM24, CHST9, CPPED1, MTG1, PRAMEF12, TMEM190, ETV4, FAM13C, PLA2G2A, ACP1, DNAJC22, APOC1, PPP1R27, ERRFI1, PIGF, C11orf16, FAM43B, GALE, CBLL2, CRYGN, SERPINA12, SPMIP5, RPL3L, ABCB1, SEPHS2,
INSIG2, CERS4, MIA2, LGALS8-AS1, LYRM1, SSC4D, RBP2, ACOX1, SLC23A1, ZNF512B, DNAJC16, FAM47B, SLC2A8, KRABD5, BTBD16, PPIF, RDH12, GPER1, MYL7, NR1I2, TDRP, IDO2, FXYD1, MASP1, CIDEB,
TMEM52, C5orf47, CYP4F2, AK4, LOC100506124, B4GALNT4, DECR2, LOC728730, C8B, PSMF1, CPED1, CDH16, MINPP1, NSMCE4A, KLHL21, DBH-AS1, RSPRY1, ACAA2, ETNPPL, SPATA1, ARID3A, SLC66A1, RELL1, CCDC57, C3orf36,
ABCD3, LOC100506047, OR2F1, TGOLN2, H4C7, SLC30A1, LOC100506431, LOC100129935, PRR34, LINC00313, TMEM106A, OSTM1-AS1, CAMK2N1, CKMT2, POR, FGB, OR8B8, RNASET2, FOXA3, LDHAL6A, KDM8, PAFAH2, PPP1R16A, MGC27382, TLDC2,
ADGB, ARL10, ATRN, SPATA18, MOGAT3, PRLHR, DUSP13B, CACNA2D4, IFT52, TMEM235, HRC, ITPR2, INPP5A, ARSL, VSIG2, MSRB1, ACAT2, ADCY9, EPHX2, DCTN5, LINC00261, HADHB

Low expression (166):
SELENOH, VAMP4, PFKM, WDR44, PEX7, HECA, PDE6D, ZNF75A, IFT43, CD47, PRAF2, SRI, C1orf74, INSIG1, SH3BP5, SETD7, RLIM, EID1, IRF7, GTSE1-DT, NSMCE3, ZNF35, ZNF862, HDHD5, SLC41A1,
ZNF215, YWHAZ, LOC401068, SEPTIN7, PPIE, MAP7D1, NSRP1, PDE6H, MS4A12, ERICH3, GALNT7, MMGT1, KLHL42, BCAT2, REX1BD, RHBDD1, TBC1D15, GPR180, CD81, PDP1, EEIG2, LYSMD2, SNX19, TBL1XR1, DUSP23,
GDI1, CSTF2T, PHF20L1, PI4KB, KIAA1210, SYNPR, ASB6, GPR101, PRKX, FXYD5, CX3CR1, VPS35L, RBM23, CSTL1, FBXL5, MBOAT1, SSBP2, CA11, PHTF2, ACAP2, MKRN1, ODF2L, KRTAP4-9, PCYOX1L, TYW2,
MSN, MYNN, CEACAM5, EMC10, REC8, HK1, CRNDE, IQCE, LOC730236, PARP6, ATL3, AQP1, CRHR1, BAHD1, CNGA4, SNHG15, INPP4A, UXT, FAM89B, DNAI3, NSD1, MBL1P, GOLM1, DDX6, ARL16,
EGR3, WBP2NL, ZBTB1, PRDM11, CDC42SE1, TANC2, NIM1K, VBP1, IGLV3-10, ARHGEF2, CTBP2, TMEM65, ZNF746, FAR1, IDO1, KPNA4, STK17B, GPD2, GABBR1, ZDHHC15, FNDC11, ARRDC3, TRAF6, STOML1, ZSWIM6,
TIAM1, CDCA7L, POGK, KLHL15, CUX1, FZD1, LOC440173, LIPI, ZNF438, RLN1, BPGM, CYSLTR2, XAB2, WDR54, SCGB3A1, ZNRD2, KLF2, MLF1, TMEM109, ATP2B4, RNF115, LOC100507501, TBC1D19, SCPEP1, TIGD7,
ZNF324, ZXDA, DSTYK, H2BC9, ZBTB25, KAT2B, GNB2, TSC22D2, DMRT3, CIZ1, PCNX2, CASC3, CALHM6, GNG12, FOXJ3, POLR1F
